chemical colitis
Mus musculus, Rat Genome Database disease ontology annotations

A colitis caused_by introduction of various chemicals.

Identifier: DOID:0060186
Parent terms: is a colitis
Evidence codes: IEP expression pattern; IMP mutant phenotype

Genes annotated directly (4):
- Ace (angiotensin I converting enzyme): IEP PMID:26401072
- Ace2 (angiotensin converting enzyme 2): severity, IMP PMID:19517214; IMP PMID:22837003
- Casp3 (caspase 3): treatment, IEP PMID:28740344
- Casp7 (caspase 7): treatment, IEP PMID:28740344
